Relations of Homo sapiens PSMD2 in MSigDB transcription factor motif sets, through Pathway Commons

PSMD2 has its expression controlled by E2F1; JUN; LEF1; MAZ; NFE2; NFE2L2; ZBTB14.